EW-24
Homo sapiens, Harmonizome dataset COSMIC Cell Line Gene CNV Profiles

Set type: cell line
Association: gene-cell line associations by copy number variation of gene across cell lines
Measurement: copy number variation by microarray

Low copy number (2):
OR52N5, OR52N1
